microRNA set: BMPR1A
Species: Homo sapiens
Database: miEAA, miRTarBase mature

microRNAs (108):
hsa-miR-1197, hsa-miR-1237-3p, hsa-miR-124-3p, hsa-miR-1247-3p, hsa-miR-1253, hsa-miR-1264, hsa-miR-1277-5p, hsa-miR-1281, hsa-miR-1297, hsa-miR-1304-3p, hsa-miR-1343-3p, hsa-miR-139-3p, hsa-miR-190a-3p, hsa-miR-1976, hsa-miR-203a-3p, hsa-miR-204-5p, hsa-miR-211-5p, hsa-miR-223-5p, hsa-miR-23a-5p, hsa-miR-23b-5p, hsa-miR-25-3p, hsa-miR-26a-5p, hsa-miR-26b-5p, hsa-miR-29a-5p, hsa-miR-302f,
hsa-miR-3140-3p, hsa-miR-3153, hsa-miR-3192-3p, hsa-miR-32-5p, hsa-miR-34a-3p, hsa-miR-34c-3p, hsa-miR-3616-5p, hsa-miR-363-3p, hsa-miR-367-3p, hsa-miR-3689d, hsa-miR-377-5p, hsa-miR-3920, hsa-miR-4279, hsa-miR-431-5p, hsa-miR-4465, hsa-miR-4485-5p, hsa-miR-450b-3p, hsa-miR-4521, hsa-miR-455-3p, hsa-miR-4695-3p, hsa-miR-4713-3p, hsa-miR-4722-3p, hsa-miR-4755-5p, hsa-miR-4762-3p, hsa-miR-4772-3p,
hsa-miR-499a-3p, hsa-miR-499b-3p, hsa-miR-5006-3p, hsa-miR-5011-5p, hsa-miR-510-3p, hsa-miR-511-3p, hsa-miR-548az-5p, hsa-miR-548l, hsa-miR-548n, hsa-miR-548t-5p, hsa-miR-5584-5p, hsa-miR-5585-3p, hsa-miR-5692a, hsa-miR-573, hsa-miR-574-5p, hsa-miR-580-3p, hsa-miR-6086, hsa-miR-6134, hsa-miR-619-5p, hsa-miR-623, hsa-miR-638, hsa-miR-6506-5p, hsa-miR-6513-3p, hsa-miR-656-3p, hsa-miR-660-3p,
hsa-miR-6727-3p, hsa-miR-6733-5p, hsa-miR-6736-3p, hsa-miR-6739-5p, hsa-miR-6742-3p, hsa-miR-6747-3p, hsa-miR-6750-5p, hsa-miR-6770-5p, hsa-miR-6783-3p, hsa-miR-6787-3p, hsa-miR-6791-3p, hsa-miR-6802-3p, hsa-miR-6816-3p, hsa-miR-6822-5p, hsa-miR-6829-3p, hsa-miR-6832-3p, hsa-miR-6851-5p, hsa-miR-6852-5p, hsa-miR-6867-5p, hsa-miR-6880-5p, hsa-miR-6890-3p, hsa-miR-765, hsa-miR-766-5p, hsa-miR-769-3p, hsa-miR-7847-3p,
hsa-miR-8055, hsa-miR-8062, hsa-miR-8080, hsa-miR-8485, hsa-miR-885-3p, hsa-miR-92a-3p, hsa-miR-92b-3p, hsa-miR-9500
